# mir759

Organism: Homo sapiens
Source: Harmonizome dataset GeneRIF Biological Term Annotations
Set type: biological term
Association: gene-biological term associations from literature-supported statements describing functions of genes
Measurement: association by literature curation

microRNA 759. microRNAs (miRNAs) are short (20-24 nt) non-coding RNAs that are involved in post-transcriptional regulation of gene expression in multicellular organisms by affecting both the stability and translation of mRNAs. miRNAs are transcribed by RNA polymerase II as part of capped and polyadenylated primary transcripts (pri-miRNAs) that can be either protein-coding or non-coding. The primary transcript is cleaved by the Drosha ribonuclease III enzyme to produce an approximately 70-nt stem-loop precursor miRNA (pre-miRNA), which is further cleaved by the cytoplasmic Dicer ribonuclease to generate the mature miRNA and antisense miRNA star (miRNA*) products. The mature miRNA is incorporated into a RNA-induced silencing complex (RISC), which recognizes target mRNAs through imperfect base pairing with the miRNA and most commonly results in translational inhibition or destabilization of the target mRNA. The RefSeq represents the predicted microRNA stem-loop. [provided by RefSeq, Sep 2009] (NCBI Entrez Gene Database, 100313778)

Genes (2):
MIR759, FGA
